Wide anterior fontanel
Homo sapiens, DisGeNET, all sources

UMLS: C1866134
Class: Finding

Score 0.1 to 0.3 (71):
ATRX, COL1A1, COL1A2, COL11A1, COL11A2, CREBBP, DVL1, DVL3, EP300, ETFA, ETFB, ETFDH, FGFR3, FGFR2, FLNA, MTOR, GLI3, HRAS, LIG4, LRP2, ROR2, PEX1, PEX6, PEX10, PEX12,
PEX13, PEX14, POR, MASP1, PEX19, PEX2, PEX5, RPL5, SKI, SOX9, TALDO1, TSHB, TWIST1, WNT5A, ARID1A, CDC45, PEX3, DCHS1, PEX11B, PEX16, ADAMTS2, MED12, SEC23A, CRTAP, EBP,
SIX2, ATP6V0A2, COG4, SETBP1, INTU, SLC25A24, SUFU, NSUN2, PEX26, SMG9, NSMCE3, PIEZO2, P3H1, FAT4, ALG9, ANTXR1, B3GLCT, ARX, SH3PXD2B, KIF7, DIPK1A
